Organism: Homo sapiens
Source: TFLink, small- and large-scale evidence

Targets (1):
NPPA

Transcription factor: ANKRD1 (ankyrin repeat domain 1)
